# sulfur compound biosynthetic process (GO:0044272)

Organism: Saccharomyces cerevisiae
Source: YeastEnrichr library GO Biological Process 2018
Set type: genes annotated to a Gene Ontology biological process

Genes (18):
- BIO5 (Bio5p)
- ISA1 (Fe-binding Fe/S cluster assembly protein ISA1)
- SAM2 (methionine adenosyltransferase SAM2)
- ACP1 (acyl carrier protein)
- ISA2 (Isa2p)
- CYS4 (cystathionine beta-synthase CYS4)
- MET5 (sulfite reductase (NADPH) subunit beta)
- SAM1 (methionine adenosyltransferase SAM1)
- BIO4 (dethiobiotin synthase)
- ERC1 (Erc1p)
- GSH1 (glutamate--cysteine ligase)
- ARO10 (phenylpyruvate decarboxylase ARO10)
- BIO3 (adenosylmethionine-8-amino-7-oxononanoate transaminase)
- THI4 (thiamine thiazole synthase)
- GSH2 (glutathione synthase)
- THI80 (thiamine diphosphokinase)
- BIO2 (biotin synthase)
- LIP5 (lipoate synthase)
